large latent transforming growth factor-beta complex
Homo sapiens, Harmonizome dataset COMPARTMENTS Text-mining Protein Localization Evidence Scores

A protein complex containing latency-associated proteins (LAPs), mature disulphide-linked dimeric TGF-beta, and latent TGF-beta binding proteins (LTBPs). TGF-beta is mostly secreted as part of the large latent complex, and must be subsequently released from the LLC in order to bind to cell surface receptors. (Gene Ontology, GO_0038045)

Set type: cellular component
Association: protein-cellular component associations from automated text-mining of biomedical literature
Measurement: association by text-mining

Genes (35):
LTBP1, LTBP3, TGFB1, LTBP2, LTBP4, FBN1, LRRC32, FBN3, SLC34A3, SRRM1, PDLIM4, EFEMP2, SLC34A2, FBN2, MMRN1, PDIA6, PAM16, TGM2, TGFBR1, SLC34A1, MFAP2, TGFBR2, TGFB2, SMAD2, BMP1,
CHRD, MMP3, SCN10A, PLG, SDC4, MMP2, ALPG, ALPL, ALPP, CMA1
